Organism: Homo sapiens
Source: Enrichr library Enrichr Users Contributed Lists 2020
Set type: gene lists contributed by users
Resource: https://maayanlab.cloud/Enrichr

Genes (1052):
MCM6, SLC25A32, TCFL5, DENND1B, TPX2, TIMP1, FAM107A, SULT1A3, LIG1, TRPM6, CCNE1, PLSCR4, CHFR, PAQR4, TACC3, OTC, DAAM2, RBM28, TAF1A, FOXF1, SCIN, NBEA, SPIB, APOBEC3G, GSTA5,
TWIST1, BEST2, LMNB2, SLC2A3, ITGA2, CEACAM7, TJP3, PSAT1, FABP4, HSPA2, INSIG1, CA1, RAD51AP1, ENTPD5, GALNT6, ZSCAN18, TSPAN7, CASP7, CCL4L1, TYMP, LAMP3, HOXA5, TREM1, KLF4, OCEL1,
AKR1C4, RHBDF2, AURKA, IL1A, CDC25B, CAPN9, CKB, TEAD4, TACR2, PEX26, KDM5D, CD3D, MRPL17, SNTB1, CDHR1, ECHDC2, SEMA3G, CDK1, UGT2B28, MEP1A, FCGR3B, PPAT, STC2, ANKRD12, VWA5A,
TMEM100, CD52, CELSR3, ABCB1, GREM2, PHLDA1, VCAN, RAB27A, MORC4, METTL1, CD36, CMAHP, NEBL, CHP2, BORA, BEX1, KIF14, DPY19L1, KRT12, NUP37, HSD3B2, TLR3, GDPD3, RPP40, MCM4,
CILP, PLEK2, NCAPH, CHGB, EGFL6, LRP8, PINK1, FOSB, MSX2, SLCO1B1, GUCA2B, TFDP1, GSTA2, MAOA, DPT, SLCO2A1, CLIC5, SLC22A3, PLAC8, FABP6, KIF11, NSUN5, PAICS, RFWD3, FOLR3,
CXCL12, STAP1, MAL, MYH11, GINS1, AKR1B15, ADAMDEC1, PCK1, A1CF, SLC36A1, PSG7, LRRN2, CDK4, CEMIP, AOC3, PSG1, CACNB2, SLC26A2, CCL8, CDHR2, S100A9, PELI2, PLS3, ORC6, SKA1,
AKR1C1, KRT24, MAB21L2, SLC22A5, GZMA, TFAP2A, B3GALT4, LIFR, PDE9A, ITM2C, CD55, PYCR1, RNASEH2A, ABCG2, CRYAB, RFC5, TSPYL5, ASPM, TNFSF15, PROCR, FADS1, PGM1, GUCA2A, ASB9, GPSM2,
CXCL5, ZBTB16, UGT2A3, MYBL2, FASTKD4, FUT8, FOLR2, HSD3B1, HSD17B2, TNFSF9, OIP5, RUVBL1, RFC2, EVI2B, BHLHE40, OPN3, SGK1, RAB15, PAPSS2, DSCC1, NUDT1, FCGR3A, MYLK, SUGCT, AMPD1,
NPRL3, PUS1, TNS4, SGCE, RHOF, NAAA, SLC12A2, RRM2, CXCL9, SMPDL3A, MEIS1, XPO4, SLCO1B3, SYNM, PLCG2, CD44, NPTX1, COL4A1, HLF, TDP2, PF4, NPY1R, NAP1L2, SELENBP1, PSMB9,
RNF125, GTSE1, OLFML1, SPON1, PTGDR, SLC12A8, UBA6, NKRF, EPHB3, SLC15A1, FGGY, EIF5AL1, REEP1, TSPAN1, ATP1A2, NPM3, SLC2A14, ITPKA, HMOX1, KBTBD11, TK1, GJB3, THY1, BOP1, ITIH5,
ACACB, GHR, PHLPP2, MST1, GINS3, G0S2, C7, PPP1R3C, MIR22HG, IL1B, OLFML2A, TSR1, SMYD3, DACH1, PMAIP1, ODAM, IGHM, BMP5, MSH2, SLC27A5, GTF3A, SLC7A11, CCL15, BUB1B, CEACAM1,
CDC7, BMP4, CASD1, CERK, CA9, CR2, PPP2R3A, MCM10, GDF15, ACSF2, BEX2, PSG4, NOC3L, FZD10, CXCL11, IL11RA, WSCD1, IL10RA, CHST5, EIF4EBP1, VIP, TESK2, HSPB3, MAOB, OLR1,
PPM1H, NR3C2, LY6E, CPT2, GINS2, SLCO4A1, IFITM2, SETBP1, MRTO4, ANK2, KCNK5, MXI1, MSLN, ENPP2, NOP16, HOMER1, GPM6A, TMEM140, LYVE1, LEFTY1, SFRP1, SEMA6D, WNT2, GYPC, DKC1,
HILPDA, NCAPD3, PBK, BCAS1, IPO4, ABHD3, SST, SSPN, PRIM1, ADAMTS1, CXCL13, DBF4, EEF1E1, WDR74, CCT2, IGF2BP3, TEX30, IGF1, CD177, TFCP2L1, PKM, IL6, KRT20, DHRS11, KIF4B,
FPR1, TUBG1, APOBEC3F, ABCA5, F13A1, SEMA6A, CEP72, GPM6B, BCHE, CCNB2, MFAP5, MKI67, HBB, LRRC31, MS4A12, POU2AF1, BDKRB2, IFITM1, NR1H4, GSTA3, ADH1C, PID1, TTC38, NDN, PER1,
AKR1C2, WDR77, DRAM1, PHGDH, MS4A6E, GTF3C4, SLC30A10, ARMCX1, UBFD1, TFF2, TRAP1, DLGAP5, TMEM185B, BAMBI, FGL2, NELL2, PIWIL1, MS4A6A, CHST6, BTBD3, KIF2C, JAM2, FARSA, OSBPL1A, TNFRSF12A,
NHEJ1, MELK, RAE1, CXCL6, BCL2A1, MCM2, CCNA2, GZMH, REG1B, FCER1A, MZB1, DSC3, PSG6, SCUBE2, MSH6, KCNMB1, RAPGEFL1, MGLL, FXYD1, MUC4, ARL14, CBX7, UGT2B17, FSCN1, HSPA4L,
PTTG3P, EREG, APOBEC3B, FOXF2, CWH43, NPM1, FGFR2, FCGRT, KIF18A, HBD, CD19, SECTM1, CD1D, CDC45, ADRA2A, GNAI1, FLVCR2, SPECC1L, SPINK2, HOXC6, HPGD, CEACAM5, VIPR1, COL1A2, PLCL2,
FGF13, STYK1, CEACAM21, CDK5, CNNM4, MMP11, IQGAP2, ENC1, NUP210, VSNL1, PDZRN4, AKAP9, FABP1, NMU, CCDC68, GPX3, CYBRD1, RBKS, SPAG5, SORBS2, EGLN3, S100A11, CHRDL1, FANCI, PLAU,
AGT, SPOCK1, SRPX, CDR2L, SQLE, FCGBP, SLIT2, RFC4, LMO3, DHRS9, CFH, WNT5A, RPAP3, PF4V1, LPAR1, NNMT, S100A8, CKAP2, TRHDE, RNF43, SCGB2A2, CBX4, TRPM4, CENPA, SPC25,
SCNN1B, SULT1A1, STMN2, SRM, TNFRSF11B, ODC1, SLC9A1, KLK6, CFB, TACSTD2, SLC22A4, MT1X, PDLIM3, GSTA1, APOBR, MMP10, PRKDC, MTHFD2, STIL, NCAPG, SFRP4, MRGBP, RGS16, SLC1A1, APPL2,
CDCA4, HAND1, NMT2, TGIF2, CDKN2A, FRMD4B, SUV39H1, MCM7, DTL, IGKV4-1, FBLN1, FRZB, SRPX2, AQP8, SMPD3, OSBPL3, VILL, BRCA2, TKT, CLU, COL7A1, GTPBP4, LMOD1, BIRC5, PHYH,
FNBP1, DDX56, PDE6A, UBE2C, SULF1, MTM1, DDX21, CCDC86, SOX4, PRPS1, COMP, PRDX4, SCGN, PARM1, CCND1, TRIM29, PDK4, GCNT3, LPCAT1, NDRG2, ASNS, TUBAL3, PNLIPRP2, CNN1, RBP4,
SERPINE1, PDCD4, SPDL1, SERPINE2, SPON2, NDNF, SLC28A3, ANK3, SERPINH1, OGN, ETV4, UGT2B15, TDO2, SCD, CCL4, KDELR3, DDIT4, CHI3L1, ATP2A3, LIPG, DPEP1, RFC3, BGN, PCOLCE2, EDNRA,
DNMT1, DCTD, JADE3, SPINK5, MST1L, PDE8A, TMEM231, CHGA, CDC20, CASQ2, NXPE4, SCGB2A1, EXOSC5, NOP2, NR5A2, PSG3, DENND2A, FXYD6P3, PSG9, REG1A, NXT1, CPM, CXCL1, BMP2, THBS2,
TOMM34, ZNF593, SLC9A2, TNFAIP6, GDPD5, UGT2B11, BYSL, TESC, PBLD, EPB41L4B, CCL19, ACTG2, TRIP13, MTHFD1, PRPF4, UGDH, NMD3, PBX1, SRI, HMMR, FMO5, TGFBI, DEFB1, SIM2, IL13RA2,
IFI44, PPP1R13L, MFAP2, KIT, MMP12, RAI2, CDC6, MMP7, CA4, SLC5A1, CTSV, HMGCS2, AHCY, RAD54B, NOLC1, ALG3, OAS3, SNRPF, SOD2, AMT, CSE1L, TMT1A, NCAPG2, STXBP1, ERCC6L,
IFI44L, ENDOD1, SULT1A4, KRT23, APOBEC3H, KCNMA1, SLC3A1, ARHGAP44, P2RX4, ZFPM2, RECK, TCF7L1, SLC46A3, FEN1, GAL, IGFBP6, SHMT2, ITM2A, SNRPB, FTSJ1, ACD, PDPN, PLP1, ADAM12, AHCYL2,
BRINP3, PTTG1, PTPRR, FXYD3, IDO1, SLC39A6, PPARGC1A, ZNF239, NAT1, SLC13A2, AOC1, KCNN4, PPP1R14D, FXYD5, PNO1, GPA33, PSRC1, BUB1, IL10RB, STC1, HSPH1, ASPA, INHBA, CDHR5, CALU,
TOP2A, MYOT, GNA11, KIF23, DSN1, LRRC19, APOBEC3D, THRB, BMX, MATN2, FHL1, ECT2, RUNDC3B, RASSF2, CES2, SLC5A6, NAT10, CDH11, NSUN5P2, PKMYT1, PDGFD, CTSG, FMO4, PTGDS, CD27,
CXCL14, PRKAR2B, EPB41L3, PLA1A, PTN, SGK2, NUSAP1, STT3A, PXMP2, CDCA3, UGT2B7, CXCL2, SLCO1B7, TMEM97, ACOX1, MSX1, CFD, MB, ZWILCH, UCHL1, DUSP14, MYO15B, DNASE1L3, TST, MOGAT2,
RERGL, NUP205, NUP155, AZGP1, PAFAH1B3, PIGZ, ETFDH, GALNT12, ESM1, LGALS2, CAP2, SULT1B1, MUC2, KAT2B, COLEC12, MMP28, SYNC, PSG8, CCL5, ACADS, CDH19, GZMB, PLA2G10, CDT1, COL5A2,
MMRN1, CPA3, ABHD6, NEDD4L, CCL4L2, CLDN1, IL1R2, ADH1B, PRRX1, GPD1L, WFDC1, STAP2, SI, THEM6, RETSAT, CIDEC, C1QA, MAD2L1, MFAP4, KIF20A, MYOC, SLC35D1, AQP9, UGP2, POLQ,
NME1, WDR43, SERPINB5, ABCE1, BMP7, DONSON, CTSL, NFE2L3, MOB3B, CITED2, HJURP, PTGS1, IMPDH1, XPOT, EXO1, ME1, NHP2, EDN3, RUVBL2, HSPB8, KIF18B, CENPU, EMP1, FXYD6, CAMK2N1,
PTGS2, OLFML2B, CDKN3, KLRB1, CA7, CIT, CEP55, S100A2, PTPRH, TMEM158, FOXM1, EYA2, RAD54L, NAT2, PIGR, KLK11, MOCOS, SLC4A4, FAP, GPRASP1, MCM3, CD48, CXCL10, SULT1A2, JAG2,
PRC1, SLC6A14, ABCA8, FOSL1, NT5DC2, CADPS, CCNB1, MT2A, KIF15, UGT2B10, P2RY14, TRIB3, EIF5A, BEX4, PLCE1, SLC25A20, CHODL, CLDN8, BACE2, CGREF1, DHCR7, LIF, ADGRL3, MYO1A, CDCA8,
DUSP4, CTPS1, HOXD1, CCT6A, CLCN2, CCDC69, HPGDS, CA2, EML1, CNNM2, CLMN, ABCC1, OLFML3, STAB1, PDZRN3, TCF21, AKR1B10, SLC6A20, KPNA2, CENPF, CNGA1, CLCA4, SSBP2, POLA1, FANCG,
CAD, CCNO, SLC17A4, CXCL3, FUCA1, EPHX2, CLEC10A, SYTL2, CBFB, GCG, SOX9, MS4A1, RCAN2, MIF, AGTR1, AURKB, PMEPA1, CA12, COL10A1, KLK7, MMP3, TFDP3, TRIM36, PEG3, SLC25A15,
TMPRSS3, ETHE1, POLE2, BLM, VSIG4, IER3, F12, ASF1B, COL1A1, CEACAM6, SMPD1, POLD2, SPP1, PLCD1, PUS7, AKR1C3, HACD3, CYP27A1, CDH3, TTK, KNTC1, INSL5, CLCA1, TNFRSF17, POP1,
TEX10, GABRP, EZH2, HSD11B2, SLC7A5, KIF21B, PDE2A, OLFM4, GNL3, PRKACB, NDC1, DUSP10, ACAT1, MMP1, NCAPD2, LCN2, HIGD1A, IFITM3, NAALADL1, PRMT5, PADI2, COL11A1, NELFCD, RGS13, ATAD2,
CKS2, OAS2, SCG2, CCL2, PRKCB, TGDS, MEP1B, CHEK1, DES, NR3C1, PTTG2, CDKN2B, CCL23, BID, EDAR, MGP, SLC26A3, COL5A1, PLN, CPNE1, ADH1A, NUP62CL, CLEC3B, KIF4A, RTN1,
MEF2C, PDE3A, NOP56, MYL9, ZG16, PEX11A, ANPEP, UGT2B4, IL6R, TEX11, UBD, CENPE, MET, CCL21, ANXA3, MMP9, CFI, VLDLR, XDH, SHCBP1, GTF2IRD1, C2, MRPS17, LGR5, ADTRP,
ECI2, ASAP3

Gene set: colon Cancer
